GO term: tRNA 3'-terminal CCA addition
Species: Schizosaccharomyces pombe
Database: Gene Ontology annotations
Description: Post-transcriptional addition of the terminal 3' CCA sequence to a tRNA which does not encode this sequence within the primary transcript. CCA addition proceeds by the sequential addition of CTP, CTP, and then ATP to the 3' end of the tRNA, yielding a diphosphate with each nucleotide addition.
Identifier: GO:0001680
Parent terms: is a tRNA 3'-end processing
Aspect: biological process
Evidence codes: IBA biological aspect of ancestor; IDA direct assay; IEA electronic annotation

Genes annotated directly (2):
- cca1 (tRNA nucleotidyltransferase): involved in, IDA PMID:30528393; IBA; IEA
- cca2 (ATP/CTP tRNA nucleotidyltransferase): involved in, IDA PMID:30528393; IBA; IEA
